CWF19L1 (Homo sapiens): relations recorded in curated interaction databases

CWF19L1 interacts with ATG16L1 (BioGRID) [PMID 30196744]; BAG2 (BioGRID) [PMID 33961781]; BBS1 (BioGRID) [PMID 33961781]; BCAS2 (BioGRID) [PMID 33961781]; BRD4 (BioGRID) [PMID 32416067]; BRD7 (BioGRID) [PMID 30940648]; CBX3 (BioGRID) [PMID 34079125]; CCDC12 (BioGRID) [PMID 33961781]; CDC5L (BioGRID) [PMID 29395067]; CLEC14A (BioGRID) [PMID 33961781]; CWF19L2 (IntAct/BioGRID) [PMID 32296183]; DBR1 (IntAct/BioGRID) [PMID 28514442, 33961781]; DNAJA2 (BioGRID) [PMID 33961781]; DNAJC17 (BioGRID) [PMID 33961781, 35271311]; E2F4 (BioGRID) [PMID 35253629]; EIPR1 (BioGRID) [PMID 26186194, 33961781]; ELAVL2 (IntAct/BioGRID) [PMID 28514442, 33961781]; EP300 (BioGRID) [PMID 33742100]; FBXW7 (BioGRID) [PMID 33658012]; FMNL1 (BioGRID) [PMID 23182705]; H2BC10 (BioGRID) [PMID 34079125]; H2BC15 (IntAct/BioGRID) [PMID 30021884]; H2BC4 (BioGRID) [PMID 34079125]; H2BC5 (IntAct/BioGRID) [PMID 30021884]; H2BC6 (BioGRID) [PMID 34079125].
CWF19L1 interacts with H2BC7 (BioGRID) [PMID 34079125]; H2BC8 (BioGRID) [PMID 34079125]; H3C1 (IntAct/BioGRID) [PMID 29568061]; H3C10 (IntAct/BioGRID) [PMID 29568061]; H3C11 (IntAct/BioGRID) [PMID 29568061]; H3C12 (IntAct/BioGRID) [PMID 29568061]; H3C2 (IntAct/BioGRID) [PMID 29568061]; H3C3 (IntAct/BioGRID) [PMID 29568061]; H3C4 (IntAct/BioGRID) [PMID 29568061]; H3C6 (IntAct/BioGRID) [PMID 29568061]; H3C7 (IntAct/BioGRID) [PMID 29568061]; H3C8 (IntAct/BioGRID) [PMID 29568061]; HNF4A (BIND) [PMID 14988562]; HNRNPC (BioGRID) [PMID 33961781]; HNRNPCL2 (BioGRID) [PMID 33961781]; HNRNPUL2 (BioGRID) [PMID 33961781]; ILF2 (BioGRID) [PMID 33961781]; ISY1 (BioGRID) [PMID 33961781]; JUN (IntAct) [PMID 25609649]; LMNA (IntAct/BioGRID) [PMID 29568061]; METAP2 (BioGRID) [PMID 35271311]; MYC (BioGRID) [PMID 35013218]; MYCN (BioGRID) [PMID 35013218]; PARP1 (BioGRID) [PMID 35013556]; PLEKHA4 (BioGRID) [PMID 31091453].
CWF19L1 interacts with PPIE (BioGRID) [PMID 33961781]; PPIL1 (BioGRID) [PMID 33961781]; PRPF19 (IntAct/BioGRID) [PMID 28514442, 33961781]; PRPF8 (BioGRID) [PMID 28515276, 34079125]; PRPS2 (BioGRID) [PMID 33961781]; PTGES3 (BioGRID) [PMID 35271311]; RALY (BioGRID) [PMID 33961781]; RALYL (BioGRID) [PMID 26186194, 33961781]; RAP2A (BioGRID) [PMID 33961781]; SHARPIN (BioGRID) [PMID 33961781]; SMG7 (IntAct/BioGRID) [PMID 30021884]; SNRPA1 (IntAct/BioGRID) [PMID 26186194, 28514442, 33961781]; SNRPB (BioGRID) [PMID 35271311]; SNRPB2 (BioGRID) [PMID 33961781]; SNRPE (IntAct/BioGRID) [PMID 28514442, 33961781]; SNRPG (BioGRID) [PMID 33961781]; SNW1 (BioGRID) [PMID 33961781]; SYF2 (IntAct/BioGRID) [PMID 28514442, 33961781]; THBS3 (BioGRID) [PMID 26186194, 33961781]; TOM1L1 (IntAct/BioGRID/HPRD) [PMID 16169070]; TRIM67 (BioGRID) [PMID 36215168]; TSSC4 (IntAct/BioGRID) [PMID 26186194, 28514442, 33961781]; UFL1 (BioGRID) [PMID 32807901]; USB1 (BioGRID) [PMID 33961781]; WIF1 (BioGRID) [PMID 33961781].
CWF19L1 interacts with YJU2B (BioGRID) [PMID 33961781]; YWHAB (BioGRID) [PMID 35271311]; YWHAE (BioGRID) [PMID 35271311]; YWHAZ (BioGRID) [PMID 35271311]; ZRANB1 (BioGRID) [PMID 35944360].